outer CP in (rostral) midinferior temporal cortex (area 36)
Homo sapiens, Harmonizome dataset Allen Brain Atlas Prenatal Human Brain Tissue Gene Expression Profiles

Set type: tissue
Association: gene-tissue associations by differential expression of gene across tissues
Measurement: gene expression by microarray

High expression (1354):
NXPE1, TSSK6, TOMM20, SCAND3, PRKAB2, DPYD, STK31, TOMM70, ZNF75D, GLMN, OSBPL8, CTTNBP2NL, TDRD7, AREG, PPFIA2, EPHX4, LOC100128416, SAMTOR, FAXC, ZC2HC1A, TAS2R19, SANBR, GNPNAT1, RIPPLY2, EXOC8,
TXNDC16, FAM241A, COPS2, ZFP1, MIMS1, TRAPPC8, USP46, ZNF525, RAP2A, G2E3, ZNF252P-AS1, SPDYE1, DDX50, SEC24A, MORC3, AP3S1, NME1, CETN4P, UBE2K, PAIP1, DND1P1, FAM135A, VPS4B, OR52A1, ADGRL3,
ERMARD, DMAC1, FST, ZNF45, YIPF5, SEL1L, SLC16A7, SMG1P2, ERLEC1P1, TBC1D32, ZNF200, SPTY2D1, PUS7L, ANKRD10, CAMK4, ZNF420, CAPN7, ADSS2, POTED, GPN3, FBXO45, COPB1, ZNHIT3, ACAT1, DCP2,
UAP1, DAAM1, ZNF792, VAMP4, ACBD3, ABRAXAS2, TCFL5, CAPN5, ZNF333, IARS2, CCPG1, CAB39, NFYC-AS1, ZNF699, TTC33, LRRC40, RBM34, ZNF41, THAP1, UBE3A, ZNF711, LOC647030, DSTN, ZC3H15, TAS2R14,
DNM1L, GSKIP, RELCH, HPS3, LIPJ, LINC00470, ANAPC4, LYSMD1, ZNF578, RSBN1, TENT4B, SMPDL3A, C9orf40, SEC24D, ZBED8L, GSDMB, RAD50, THAP12, LMBRD2, ALKAL2, ARID4A, STC1, NAA30, STX3, FNBP1L,
RNF152, CEP295, DLGAP2, ATRNL1, LOC100130987, SNX4, ZNF354B, CSPP1, CCT5, SLC6A15, SLC6A5, KLHL23, KRTAP19-7, EIF3J, POTEE, CAPZA2, TRMT1L, LOC401131, SPDYE5, BMPR2, GUSBP5, ZNF518B, PCDHB17P, ITCH, DSTNP3,
SON, ADNP2, KATNBL1, FCF1, OTUD4, PTPRO, TYW2, ZNF518A, SLC39A10, RAB14, NDUFAF5, ZNF598, ACKR3, TXNDC9, MYRIP, LOC442517, ZNF181, GPD2, WDR97, COMMD8, LOC100286895, NAV3, SARNP, TAF11, COMMD6,
ZBED5, TRAPPC6B, TMEM81, CUL2, TLCD4, LACTB, PSMC6, ZMYM6, MATR3, TDG, CREBZF, ZNF283, B3GALT1, SDAD1, LOC284242, DYRK1A, UBR3, CRY1, NDUFB5, KPNA3, ATR, LRIG2, MAP4K3, AP1AR, SCN3A,
UHMK1, MTFR1, CELF5, DRD3, ZNF26, ESCO1, CHRD, CHL1, ZNF621, LYSMD3, HPF1, ABI2, FERMT2, EIF2B3, PPP1CB, PMS1, FOXD2-AS1, PEX13, LOC389705, ATP6AP2, ZNF770, USP14, NEXMIF, TAFA2, PRKRA,
NT5C3A, PACC1, ATG5, SPIN1, AMZ2P1, FBXO34, LOXHD1, TSNAX, HCFC2, LOC494141, CEP170, CYP27B1, CRBN, SACS, RAB28, LRCH2, MGAT2, NUDT11, DDHD1, WDR26, USO1, KPNA5, ERVMER34-1, UBE2B, MINDY3,
ISCA1, PTBP2, MRPS35, NUDCD1, ORC4, CDK7, PIK3R1, PRKG2, ADO, PHF5A, C1DP3, SMG1, ZFR, SGPP1, EDEM3, ACTR6, SLC16A14, CCDC112, BOD1L2, PEX3, ARMC1, PTPN12, FLG, SMPD5, RBMXL1,
FBXW2, OR8G1, TAF5, DLEU7, TMX3, H2AB1, MRPS30, LRRK2, TBK1, CAMSAP2, POLR2B, HENMT1, VPS37D, SRP72, ZNF263, ERGIC2, TASP1, SYT4, DNAJB14, PPP2R3A, YTHDF2, ZNF596, MAP2, GPRIN3, C1D,
GEMIN2, SH2D1A, ALG6, GALC, RLF, EFCAB7, CCDC122, TRMT11, BCAT1, ASAH2, G3BP2, KCNS1, C2orf69, RAP1GDS1, ZNF184, XPO1, ARFGAP3, AKAP11, STARD4, PEX12, RNGTT, ZNF654, TFB2M, SYBU, PDS5A,
PSMA4, PRKAA2, NORAD, ZNF248, IL22RA2, RPS6KA3, ZNF146, GTF2E1, C12orf71, PLXNA4, C1QL3, DDX3X, FBXO22, UBA2, TFAMP1, RHOT1, AGTPBP1, LOC100129917, SLC25A52, MINPP1, RGS2, KIAA1586, TCEAL1, SMARCA1, ZHX1,
ZNF441, MDN1, SLURP1, SMG1P5, BRWD1, TRAM1, PCDHB18P, LAMTOR3, ANKRD12, LNX1, TNFSF11, IQCJ, TAFA1, SH3RF3-AS1, UQCC6, ARFGEF1, GNPTAB, ENOPH1, SLC26A6, TMEM109, NDUFS5, ICE1, ANKRD49, WDR11, UBQLN2,
TIRAP, UVRAG, UTP18, ACVR1B, LOC731157, VCPIP1, CCDC90B, PIK3CG, TRAPPC10, LOC100129361, SNX14, CSAD, NPBWR2, SMIM14, PPP1R21, RAD1, TP53RK, SEPTIN14, HEATR5B, COPS3, ZNF366, CANT1, CERS6, DCLRE1B, CCP110,
PAFAH1B2, HSPA13, SUB1, PRICKLE3, RASA2, RAMP2, NIPSNAP3B, INTS13, FAM218A, FOXR2, ERCC6L2, SPAST, PLPPR4, DNM3, FYTTD1, FASTKD5, ZNF280D, ATRX, LYPLA1, DCK, SESN1, RAB40B, TMEM168, GPR52, ZNF624,
ANKMY2, TTC39B, KLHL4, TIMM17A, MTERF1, FAM3C, OBI1, ETFA, RGL1, USP32, BLOC1S2, UBE2E1, ANKRD27, AGFG1, ZNF484, GFM1, LIN28B, PAQR3, ETFBKMT, ETFRF1, ZNF322P1, LRRC8B, POFUT4, HTATIP2, ANKRD30BP2,
ABCE1, APIP, SBK1, MRPL1, MOSPD2, NBEA, SEC24B, USP37, YPEL5, ZNF254, UFM1, ABI1, NFIL3, MARCHF7, AMN1, UBE2E3, NABP1, SMIM13, HAUS1, MYL7, UBE2W, ZNF415, PTP4A1, ELK4, NAP1L2,
ZNF140, RBX1, TUB, CNOT8, BORCS6, UBLCP1, ODF4, CA7, DUSP5P1, OSTN, RIF1, BCL9, MORF4, FBXO28, NTNG2, GALK2, RCHY1, USP48, COP1, RPS6KB1, TSPAN13, GRM1, LMX1B, PIK3CA, RB1CC1,
ACADL, ADCYAP1R1, KERA, CAMK2D, VPS26A, MED31, UBP1, NXPE3, CLK1, PDHX, ME2, NKAPD1, TXNL1, SLC35B4, ANKRD34A, ACVR2A, QSOX1, SCRN3, SECISBP2L, FGF13, BTBD8, COA7, CCDC126, GLIS3-AS1, TRMT61B,
NUDT10, ABHD10, PPM1A, ZNF697, MSL3B, ITSN2, LOC100130700, ZNF582, ZNF304, C5orf47, NDUFAF6, FGG, SRP9, LETMD1, APAF1, IFIT5, SMIM8, TMEM167A, CNEP1R1, TAF4B, LINC01011, NUDT2, CSNK1A1L, NDC1, PMS2P4,
ZNF189, B3GNT5, ZNF12, CCL28, SNAI3, GIPC2, YEATS4, YWHAG, RPL31P11, LRIF1, PPP4R2, PTPN20, RWDD3, CD163L1, MAGOHB, CEP162, ZFP37, KCTD13, FCHO2, TRPC4, ZNF436, CACNB2, KIF16B, NSUN3, YOD1,
CPSF6, EXOC1, CHML, ARMCX3, TASOR2, SLFN12L, PRMT3, GNS, FBXO40, CLK4, OXSR1, MAP10, TBCEL, NUDT4, NIPSNAP3A, VPS13C, CMPK1, LOC729603, USP15, KRCC1, PPP1R27, CCDC88A, RBM24, EIF1AX, SLC25A46,
NEK1, RPSAP15, EIF1B, TGM6, EXOC2, GCC2, ARL9, RCBTB2, DNAH2, HNRNPDL, RSL24D1P11, UBR5, IER3IP1, USP33, ZNF671, HMGN4, EIF1AY, BTBD1, ERCC6, IZUMO1, RSU1, ZMYM2, SELENOT, STAP1, FBXO31,
TNKS2, TOGARAM1, SPRY1, HTR1A, ZNF37A, ZNF611, SLC35A1, C3orf80, TM9SF3, ACOX1, ZNF594, SCAF8, ZFP30, CYP2D6, RSF1, MCHR2, MST1P2, TM2D2, NNT, EXOC5, ZNF137P, ZKSCAN7, PID1, CHUK, DHX29,
UPP2, PDZK1IP1, MIR137HG, ODF2L, SENP1, TREM1, HNRNPLL, GOPC, MST1R, NT5DC3, FLJ23867, LOC283861, CSNK1A1, SRSF11, NLN, NUDT12, UTP6, HEATR3, ZDHHC21, CPEB2, GNAI3, FRZB, SLC25A24, ZNF547, MATCAP2,
CSRNP2, TRIAP1, DENND4A, LOC344382, GDF9, PRPF39, STX18, RAP2B, NANOGNB, CTAGE1, SORCS3, CEP78, SAMD8, NECAP1, ZNF845, FBXL4, KLHL8, MSANTD2, COMMD3, VAPA, FAM8A1, FSD1L, KLF10, GCLC, LINGO4,
PEX5L, SLC39A6, MED23, SP3, GAST, MAP3K7, PEX1, ABHD13, ACTR10, TTTY7, CCK, RICTOR, LOC79999, KIAA0408, SKP1, SH3BGR, TNPO1, ELOVL4, SLC13A1, PGBD3, OR5A2, DCAF8, ZNF644, ETF1, CDC27,
ETV1, RINT1, DNER, SLC44A5, OR7G2, EBI3, C2CD5, YY1P2, TUBB1, TNNI3K, CAPRIN1, KRTAP20-3, MARK1, RASL11B, RABGAP1, ARMCX2, TAF1, PLEKHF2, C3orf38, OPA1, OSTM1, PARG, ZNF18, ZNF599, DMXL2,
KIDINS220, ANKRD45, CMAS, RUFY2, STAT2, PPP3CA, CHMP2B, WDR70, DDX4, LILRA6, TIPRL, BIN3-IT1, HMGCLL1, NAP1L3, THBS1, SCAMP1, AASDH, STEEP1, USP6, RERGL, RHOU, ALPI, SVBP, SLC4A10, CXCR1,
ZNF271P, LOC100131360, SENP6, CP, SYT13, AKT3, RSL24D1, NDEL1, ZBTB2, OTC, WDR47, TOMM40L, TARS3, MC5R, IFT70A, ZNF33B, HSFY1, TMEFF1, CGB2, DGKI, PPM1L, ATP13A3, PPP2R5E, ZBTB10, ITGA8,
RBM12B, PCMTD2, KYAT3, VTA1, PDCD5, HOXB13, ZNF808, GRHL2, GAGE6, ANK2, ZNF540, VMP1, KSR1, WDCP, DUOX1, CCDC178, SNRNP27, ZBTB35, FRA10AC1, SUMO1P1, DNAJC28, KRTAP6-2, DBIL5P, DCAF4L2, KBTBD8,
DBR1, SCAI, DCLK1, YPEL1, ZNF322, HECW2, C3orf36, CCDC82, TMEM135, TAF9, CUZD1, WDR4, SEC62, MAPKAPK5-AS1, MBLAC2, CFHR5, GLRX2, CSGALNACT1, RALGPS2, ATP5F1C, ZNF655, MAPK12, FNDC3A, MSH3, IL4,
NUP155, ABHD5, GMPR2, LOC441666, MIOS, TMEM245, LRRC3, KLF5, CWC22, HECTD3, ARL15, CCNG2, CHMP7, MEX3C, RAB20, ISLR2, PLGLB2, ZRANB3, BCLAF3, MAP7, U2SURP, ANKRD31, PRR16, AVP, SYNPR,
OR4F21, CDK8, ZPR1, SCARB2, ERI1, PCDH11Y, CUL3, HYCC2, NSMAF, C8orf48, IFT20, LTV1, GRIN2B, CCNC, UBA5, CHM, EIF2AK3, BNIP3L, UQCRQ, PLG, ZNF565, PRP4K, JAK2, DCUN1D5, HS6ST1,
ZNF667, RNF113B, TAF1L, SS18L2, TAF1D, ARHGEF3, LAT, MFAP3, MEGF9, LPAR3, RBM7, UTP15, DCAF12L1, PAFAH1B1, TAF9B, PHF7, LONRF1, GON7, PFKFB2, USP8, LRRC8C, BCAS2, RC3H1, NRP2, ST20-AS1,
CAMLG, RABEP1, KRT12, MRFAP1L1, ARL14EP, ATF7, EIF5, PLAA, MORF4L1, BBS9, SLC38A1, KRTAP4-6, DHX36, ENTPD7, CUL4B, ABLIM1, ADAM30, CYRIB, GOLGA8O, LINC00324, CYP2R1, NDUFAF7, UBQLN1, MOB4, YY1,
RAP1B, TMOD2, STXBP5, ZNF451, VPS50, SH2D4A, RBM26, LMBRD1, KLHL9, LOC646870, PPP2R2A, EIF4A2, ERLEC1, SERP2, CD46, RPL15, NUP58, PRRC1, VBP1, HOOK1, IQCB1, CDHR2, PDCD10, ITFG1, RRAS2,
SYT16, PSMA2, TRPC1, ARL4A, TEX13B, PBX2, C1orf52, POTEJ, KBTBD7, F2RL3, FATE1, MAP4K5, RANBP2, MET, OR2AK2, PDZD8, RIOK1, SLC25A51P1, LOC151174, DGKE, CDKL3, UMODL1, SACK1F, TMED2, ZNF485,
BEX1, CCT2, ZMYND11, TAF2, ORMDL1, SPIN3, ZNF80, L3MBTL3, VEZT, MTMR6, PRDM8, TADA1, MARCKS, FBXO4, AP4E1, MMAA, ZCCHC7, LOC729652, PRKACB, TMC1, ZSWIM6, IPO8, HSDL1, JMY, SMC6,
BOD1, REV1, SDCCAG8, ZBTB8A, KIN, ZNF799, TMEFF2, SNX6, QNG1, GABRP, ANKRD20A5P, FNDC8, KTI12, RESF1, C9orf85, LCN8, TEX35, CLIC3, HOXB9, TASOR, GTF2H3, DMTF1, DOK5, MAN2A2, PPP1R2B,
NRAS, RPUSD4, MYL10, SEC31B, GNG2, RUFY3, LYSMD4, RNFT1, PCDHGC3, ZNF564, DPT, SERF1A, IFT52, KLHL7, ADGRG2, TMEM68, EIF4E, USP53, LINC00896, TRAM1L1, ACTL10, DNAJB4, ANKRA2, GALNT4, MIAT,
AHSA2P, TUSC3, CLIP1, SELENOS, PRKAG1, CEP290, FZD1, NEK4, FGD6, DIMT1, RUNX1-IT1, CCT4, PLA2G2E, BPNT2, SLC26A4, KLF17, PNMA2, ANKRD46, ZNF781, LYG2, KIRREL3-AS3, PIGY, LOC100288929, CIB3, GPR32,
USF1, ATP5MJ, LOC644852, PFN2, CNTNAP3P2, IREB2, TOP2B, CAPZA3, LCOR, NDUFA5, ZUP1, GRIA2, PDIK1L, ANKRD26, WRNIP1, FBXO3, KIF2A, ZNF222, BRF2, ZNF195, AMZ2, NTAQ1, CDC5L, ENOX1, TMEM161B,
C18orf32, ADGRL2, GADL1, STRAP, PCMT1, SC5D, SUMO1, SERPINB7, PDXDC2P, IMPG1, MFN1, OSBPL11, FDXACB1, NF1, SYT14, RASL11A, NUCB2, FASTKD3, MRPL39, MRPS23, DNAJC10, NUP54, FBXO11, MYH1, RPRD1A,
MEPE, CPOX, SOWAHC, UPRT, BIRC2, DPY19L2, ARF6, CEP57, LINC00900, DEPP1, RIOK3, TRIM31, COX18, SRP54, WDR44, ANKRD50, BBS7, TPRG1L, ZNF177, MIDEAS, NAE1, ZBTB18, TRIT1, FBXO33, C5orf15,
ALS2, GNAI1, ZNF112, TRIM63, NAA11, HINT3, NBPF7P, RAB39B, FAM174A, UCHL3, ANKRD20A3P, METTL18, GALNT15, PUM3, ANAPC13, HMGCR, GML, LINC01312, GALNT18, CYB5R4, RSBN1L, SCT, LINC02913, ZFP69, C15orf40,
RIC8B, DONSON, C12orf42, SIRT5, BMS1P1, CCZ1B, SDHAF4, KIFAP3, VWA5B2, ATP5MC3, TDRKH, GALNT5, ECHDC1, SP4, SNX9, LEMD3, FEZ2, PTH2R, ANKS1B, ZNF554, FAM170A, WASHC4, ZNF2, NPM3, SLC19A4P,
CEP164, ARHGEF12, PDSS2, S100Z, SH3BGRL, ACSL3, GDA, HECA, SEC23A, XKR7, MRRF, PPP2R5A, DIXDC1, ZNF101, LOC642929, CSGALNACT2, ANKRD36BP1, RNF14, NCOA4, LGALSL, SPATS2, KCTD19, GMFB, GUF1, FUT4,
NUDT4B, SNTN, DCAF6, EEF1AKMT2, LARP6, SRD5A1, MST1, ZNF738, ANKRD20A11P, GFOD1, EZHIP, ZNF23, OR2T33, KLHL35, RGPD1, SNX18, REEP1, ATRIP, TRIM61, MACIR, NWD2, UCHL5, TAF7L, HSPA9, CDYL2,
PHF14, TSEN2, YIPF4, RPGRIP1L, SRMS, PSMA3-AS1, ZNF669, VPS13D, CDR1, LRPPRC, PDE12, PANK3, RMDN2, CNTN3, KTN1, GLB1L3, CCAR1, ZBTB21, ACTR3, LARP1B, CEP63, USP32P2, KIR2DL1, C19orf67, GOLGA8A,
CXorf58, SMC3, HOMER1, GPATCH1, ALOX15B, OR4F3, NARS2, SQLE, MAPK6, SH3GL3, MAGEH1, LYRM7, RGS17, FAM107B, COQ3, AMMECR1L, APPL1, MTMR4, ZDHHC19, CCDC62, CEBPZ, HMHB1, DYRK2, TRIM65, PLEKHA8,
GUCY2C, NMRK2, ARB2A, SLC22A12, ERO1A, PSMD14, SEC23IP, PLA2G10, CHAT, CALML3, PPEF1, PCDHA9, ARMC12, THNSL1, PRF1, MIB1, GPALPP1, CCDC125, NCAM2, TMC2, PIGZ, CLUL1, ATP12A, MARCHF6, GPAM,
PSMA6, CEP135, POLB, MKRN1

Low expression (262):
TCEANC2, TMEM79, TIMP3, LRP4, CCDC9B, HAPLN4, EFEMP2, HVCN1, ASAP3, IRAK3, FGFR1, TBC1D1, CNNM2, RFT1, TTLL4, MFNG, RBMS2, RASSF5, CD9, CPPED1, ZNF219, SLC43A3, TSPAN9, MCAM, LFNG,
KIF1C, PLXDC1, FSTL3, BCL6B, LACTBL1, CDC25A, TRIM26, LYN, AQP1, UNC5B, SLC38A3, MOB3A, TM4SF18, LRRC37A3, PRMT2IP, TIMP1, HSPB1, TBC1D5, PLEC, TIE1, SMO, GAL3ST1, TYK2, HTRA3, SUPT3H,
PPT2, PTGER4P2-CDK2AP2P2, CHST14, PTGDR, CYBA, ADSS1, CD99, ASXL2, PDIA4, CEACAM16, RND2, POMGNT1, FBXL13, ITGB5, VWF, MUSTN1, TIMP2, PDLIM2, NES, CRYAB, MXRA7, OBSL1, SSH3, PDGFRB, TLX1NB,
AAMDC, ENKD1, IFITM2, DYSF, SALL2, PNKD, DPP7, RBPMS2, SLC30A2, SCUBE2, LYPD1, TICAM1, CARD6, HMG20B, PCSK1, TSPAN4, SLC25A10, SCYL1, DECR1, SSUH2, LMCD1, MNS1, ZFHX3, TJP2, SYNGR1,
TMEM80, PGPEP1, COL13A1, RBM8A, UQCC2, ANXA11, SUGT1P4-STRA6LP-CCDC180, ARHGAP45, SPACDR, TBL3, WNT1, TKTL1, CDK2AP1, DCXR, F11, ENPP1, COX8A, CD82, PLEKHF1, SCPEP1, CCND1, PGM1, HLA-E, BEST2, CD302,
STARD5, LAPTM5, PPARD, HIGD2A, ENO3, TROAP, C16orf86, RILPL2, TRAM2, PCED1B, MFAP2, ASPSCR1, GIMAP5, RAB42, RINL, RARRES2, PEMT, RHBDF1, KAT6A, CSTB, ACTC1, FAM114A1, OR7E36P, ARHGDIB, CXXC5,
PLEKHG1, DDIAS, QPRT, HOMEZ, KRTCAP2, LOC149351, ZBED3, CDK2AP2, NKAIN4, KRT9, NCAPD2, PLAU, ANKRD35, GABARAP, MOCS1, ATG2A, JCAD, LILRB1, ECI1, ALG11, TMEM45B, ZBTB45, XRCC1, POMZP3, CAVIN1,
PGAP6, WNT5A, OR7E24, UBE2L3, PAAF1, PKIG, CENPM, DHRSX, ATPAF2, TPX2, ZDHHC22, PDGFB, TOX2, CGN, ZSWIM7, H19, ACTN4, GLO1, CAST, ZIC3, APOE, RFXANK, TIMM50, RNASEH2C, JPH2,
FAM171A2, SLC35A4, SEMA3G, GDPD4, SRARP, CLU, GPNMB, RPTOR, RITA1, EPHX2, OLIG2, VWA1, EIF3G, PDPR, TXNDC11, BBS1, MSN, TPP1, LMAN1, OR1A2, CLDN5, LINC02877, NDUFB10, MYOZ3, SCAMP4,
ILK, SH3TC1, AGTRAP, ESAM, AVPI1, PLAAT3, ROPN1, MS4A1, ZNF740, ELAC2, SMG7, IRF2BP2, TNS3, ATP5F1D, HROB, MUC21, SLC26A2, THEM4, KRT10-AS1, ENTPD1, TCF7L1, GPR139, MSRB1, TBC1D16, ECM1,
NDUFAF3, HEATR6, OR7E156P, CDT1, ORMDL3, IDE, MPPE1, BABAM2, ING5, ZFYVE1, IFITM1, VCP
